endolysosomal intralumenal vesicle membrane
Mus musculus, Gene Ontology annotations

The lipid bilayer surrounding an intraluminal vesicle within an endolysosome.

Identifier: GO:0160317
Synonyms: endolysosome ILV membrane; endolysosome internal vesicle membrane
Parent terms: is a endosomal intralumenal vesicle membrane; part of endolysosomal intralumenal vesicle
Aspect: cellular component
Evidence codes: ISO sequence orthology

Genes annotated directly (1):
- Psap (prosaposin): is active in, ISO
